nephronophthisis 9
Homo sapiens, GenCC gene-disease validity submissions

Identifier: MONDO:0013444

Genes (1):
- NEK8 (NIMA related kinase 8): strong (autosomal recessive, Labcorp Genetics (formerly Invitae)) PMID:23418306 PMID:26862157; strong (autosomal recessive, G2P) PMID:18199800
